Organism: Homo sapiens
Source: DSigDB
Evidence: PubChem bioassay activity

Targets (7):
- NR3C1 (nuclear receptor subfamily 3 group C member 1): Potency 21.8724 uM
- PPARG (peroxisome proliferator activated receptor gamma): Potency 6.9167 uM
- ESR1 (estrogen receptor 1): Potency 0.077 uM; Potency 0.1215 uM; Ratio Potency (uM) 0.593239 uM; Potency 0.6143 uM
- AR (androgen receptor): Potency 6.9167 uM; Ratio Potency (uM) 7.76062 uM; Ratio Potency (uM) 8.35 uM; Potency 9.7354 uM
- CYP19A1 (cytochrome P450 family 19 subfamily A member 1): Potency 61.1306 uM
- NFE2L2 (NFE2 like bZIP transcription factor 2): Ratio Potency (uM) 10.0676 uM; Potency 54.4827 uM
- HSPB1 (heat shock protein family B (small) member 1): Ratio Potency (uM) 57.0904 uM

Compound: Hydroxychlor
